# PMC4882864-40478 2016 323 MOESM17 ESM.xlsx-3 De-regulated Genes DM CpG-De-regulated Gene Expression Between Infratentorial Pilocytic Astrocytomas PA And Normal Brain Adult And Foetal Cerebellum DMPK

Organism: Homo sapiens
Source: Enrichr library Rummagene kinases
Set type: gene sets mined from supplementary tables of open-access papers
Resource: https://rummagene.com/

Genes (95):
- SLC24A2 (solute carrier family 24 member 2)
- PRSS23 (serine protease 23)
- NLRC5 (NLR family CARD domain containing 5)
- GPR37L1 (G protein-coupled receptor 37 like 1)
- SOX10 (SRY-box transcription factor 10)
- MBNL1 (muscleblind like splicing regulator 1)
- LILRA3 (leukocyte immunoglobulin like receptor A3)
- LILRA2 (leukocyte immunoglobulin like receptor A2)
- BMP7 (bone morphogenetic protein 7)
- TCIRG1 (T cell immune regulator 1, ATPase H+ transporting V0 subunit a3)
- ARHGDIB (Rho GDP dissociation inhibitor beta)
- ABCC3 (ATP binding cassette subfamily C member 3)
- LRRK2 (leucine rich repeat kinase 2)
- ZNF469 (zinc finger protein 469)
- LILRA4 (leukocyte immunoglobulin like receptor A4)
- LILRA6 (leukocyte immunoglobulin like receptor A6)
- AEBP1 (AE binding protein 1)
- CPM (carboxypeptidase M)
- SEMA5A (semaphorin 5A)
- NFIC (nuclear factor I C)
- RTKN (rhotekin)
- PDE8B (phosphodiesterase 8B)
- PLVAP (plasmalemma vesicle associated protein)
- OAS1 (2'-5'-oligoadenylate synthetase 1)
- PTGFRN (prostaglandin F2 receptor inhibitor)
- LILRB5 (leukocyte immunoglobulin like receptor B5)
- APOD (apolipoprotein D)
- CCDC9B (coiled-coil domain containing 9B)
- GBP1 (guanylate binding protein 1)
- CRTAP (cartilage associated protein)
- SPIDR (scaffold protein involved in DNA repair)
- LILRB2 (leukocyte immunoglobulin like receptor B2)
- ZFP36L2 (ZFP36 like 2 zinc finger CCCH-type)
- ALOX5 (arachidonate 5-lipoxygenase)
- ABHD2 (abhydrolase domain containing 2, acylglycerol lipase)
- WIPF1 (WAS/WASL interacting protein family member 1)
- MSR1 (macrophage scavenger receptor 1)
- ZCCHC24 (zinc finger CCHC-type containing 24)
- EPB41L2 (erythrocyte membrane protein band 4.1 like 2)
- TNFRSF10C (TNF receptor superfamily member 10c)
- TNFRSF10A (TNF receptor superfamily member 10a)
- RAB31 (RAB31, member RAS oncogene family)
- ARHGAP22 (Rho GTPase activating protein 22)
- FERMT3 (FERM domain containing kindlin 3)
- TRAM2 (translocation associated membrane protein 2)
- SNX1 (sorting nexin 1)
- HTRA1 (HtrA serine peptidase 1)
- LILRA1 (leukocyte immunoglobulin like receptor A1)
- TNFSF13B (TNF superfamily member 13b)
- GBP3 (guanylate binding protein 3)
- ENTPD1 (ectonucleoside triphosphate diphosphohydrolase 1)
- UST (uronyl 2-sulfotransferase)
- PLEKHA2 (pleckstrin homology domain containing A2)
- ADORA1 (adenosine A1 receptor)
- LILRB1 (leukocyte immunoglobulin like receptor B1)
- EPN2 (epsin 2)
- SAMD4A (sterile alpha motif domain containing 4A)
- ELF1 (E74 like ETS transcription factor 1)
- ADORA3 (adenosine A3 receptor)
- CD74 (CD74 molecule)
- P3H2 (prolyl 3-hydroxylase 2)
- SERPINB9 (serpin family B member 9)
- BAMBI (BMP and activin membrane bound inhibitor)
- IRS2 (insulin receptor substrate 2)
- KLF9 (KLF transcription factor 9)
- PSMB8 (proteasome 20S subunit beta 8)
- ACSM5 (acyl-CoA synthetase medium chain family member 5)
- DNAAF5 (dynein axonemal assembly factor 5)
- PLAT (plasminogen activator, tissue type)
- WWTR1 (WW domain containing transcription regulator 1)
- CDH19 (cadherin 19)
- ITPRIPL2 (ITPRIP like 2)
- IL6ST (interleukin 6 cytokine family signal transducer)
- GRID1 (glutamate ionotropic receptor delta type subunit 1)
- LST1 (leukocyte specific transcript 1)
- GBP2 (guanylate binding protein 2)
- LHFPL3 (LHFPL tetraspan subfamily member 3)
- DSCAM (DS cell adhesion molecule)
- UBA7 (ubiquitin like modifier activating enzyme 7)
- SGK3 (serum/glucocorticoid regulated kinase family member 3)
- LDLRAD3 (low density lipoprotein receptor class A domain containing 3)
- THBS2 (thrombospondin 2)
- SLC25A45 (solute carrier family 25 member 45)
- ITGB2 (integrin subunit beta 2)
- TRIM38 (tripartite motif containing 38)
- STK10 (serine/threonine kinase 10)
- CASKIN2 (CASK interacting protein 2)
- ARHGAP25 (Rho GTPase activating protein 25)
- C8orf44-SGK3 (C8orf44-SGK3 readthrough)
- RUNX1 (RUNX family transcription factor 1)
- ZC3HAV1 (zinc finger CCCH-type containing, antiviral 1)
- DUSP6 (dual specificity phosphatase 6)
- TNFRSF10D (TNF receptor superfamily member 10d)
- TNFRSF10B (TNF receptor superfamily member 10b)
- PARVG (parvin gamma)

Study: PMC4882864
